GMPR
Homo sapiens, miEAA, NPInter mature

microRNAs (6):
- hsa-miR-3175
- hsa-miR-3173-3p
- hsa-miR-634
- hsa-miR-761
- hsa-miR-1197
- hsa-miR-214-3p
